# congenital nongoitrous hypothyroidism 6

Organism: Homo sapiens
Source: Rat Genome Database disease ontology annotations
Evidence codes: IAGP association of genotype and phenotype

A congenital hypothyroidism that has material basis in heterozygous mutation in the THRA gene on chromosome 17q21.1.

Genes annotated directly (1):
- THRA (thyroid hormone receptor alpha): IAGP from ClinVar; IAGP from OMIM; IAGP from ClinVar PMID:24969835; 4 more

Identifier: DOID:0070128
Synonyms: CHNG6; THRA-related condition
Parent terms: is a autosomal dominant disease; is a Congenital Nongoitrous Hypothyroidism
